Organism: Macaca mulatta
Source: Gene Ontology annotations
Aspect: biological process
Evidence codes: IEA electronic annotation

Genes annotated directly (1):
- ZBTB7B (zinc finger and BTB domain containing 7B): involved in, IEA

GO term: negative regulation of NK T cell proliferation
Any process that stops, prevents, or reduces the frequency, rate or extent of natural killer T cell proliferation.
Identifier: GO:0051141
Synonyms: down regulation of NK T cell proliferation; down-regulation of NK T cell proliferation; downregulation of NK T cell proliferation; negative regulation of natural killer T cell proliferation; negative regulation of natural T cell proliferation; negative regulation of NK T lymphocyte proliferation
Parent terms: is a negative regulation of alpha-beta T cell proliferation; is a negative regulation of NK T cell activation; is a regulation of NK T cell proliferation
Regulates: negatively regulates NK T cell proliferation
